Organism: Mus musculus
Source: MSigDB 2026.2.Mm, GO biological process

Members (9):
- Hes1 (hes family bHLH transcription factor 1)
- Gng5 (G protein subunit gamma 5)
- Tbx1 (T-box 1)
- Eya1 (EYA transcriptional coactivator and phosphatase 1)
- Tbx5 (T-box 5)
- Isl1 (ISL1 transcription factor, LIM/homeodomain)
- Hand2 (heart and neural crest derivatives expressed 2)
- Ctnnb1 (catenin beta 1)
- Six1 (sine oculis-related homeobox 1)

Gene list: GOBP_REGULATION_OF_SECONDARY_HEART_FIELD_CARDIOBLAST_PROLIFERATION
regulation of secondary heart field cardioblast proliferation
Exact source: GO:0003266
